Phenotype: spermatocyte ring canal
Species: Drosophila melanogaster
Database: FlyBase phenotype annotations (phenotypic class, or the anatomical structure affected)
Description: Cytoplasmic bridge that connects the 16 primary spermatocytes in a cyst.
Identifier: FBbt:00004939
Parent terms: is a ring canal; is a male-specific anatomical entity; part of primary spermatocyte cyst

Genes whose perturbation gives this phenotype (6):
- asp (abnormal spindle): asp<DD4> PMID:11870210
- chic (chickadee): chic<unspecified> PMID:10381388
- Klp3A (Kinesin-like protein at 3A): Klp3A<63e4> PMID:10381388
- nesd (nessun dorma): nesd<EY08338> PMID:21187330
- tra (transformer): tra<hs.PM> PMID:10525184
- tsr (twinstar): tsr<1> PMID:10381388
